# aortic valve disease 3

Organism: Mus musculus
Source: Alliance of Genome Resources disease annotations
Evidence codes: IEA electronic annotation

A bicuspid aortic valve disease that is characterized by aortic stenosis and/or bicuspid aortic valve, associated in some patients with aneurysm of the aortic root and/or ascending aorta and that has material basis in heterozygous mutation in the ROBO4 gene on chromosome 11q24.

Associated genes (1):
- Robo4 (roundabout guidance receptor 4): implicated via orthology, IEA based on ROBO4 (Hsa)

Identifier: DOID:0080977
Synonyms: AOVD3; ROBO4-related condition
Parent terms: is a autosomal dominant disease; is a bicuspid aortic valve disease; is a congenital heart disease
